Organism: Danio rerio
Source: Alliance of Genome Resources disease annotations
Evidence codes: IEA electronic annotation; TAS traceable author statement

Associated genes (15):
- ahi1 (Abelson helper integration site 1): implicated via orthology, IEA based on Ahi1 (Mmu)
- b9d1 (B9 domain containing 1): implicated via orthology, IEA based on mksr-1 (Cel)
- cep290 (centrosomal protein 290): implicated via orthology, IEA based on Cep290 (Mmu)
- cntrl (centriolin): implicated via orthology, IEA based on Cntrl (Mmu)
- ift54 (intraflagellar transport 54): implicated, TAS (m649) PMID:40814642
- iqcb1 (IQ motif containing B1): implicated via orthology, IEA based on IQCB1 (Hsa)
- nphp1: implicated via orthology, IEA based on NPHP1 (Hsa), nphp-1 (Cel)
- nphp3: implicated via orthology, IEA based on NPHP3 (Hsa)
- nphp4: implicated via orthology, IEA based on NPHP4 (Hsa), nphp-4 (Cel)
- rpgrip1l (RPGRIP1 like): implicated via orthology, IEA based on RPGRIP1L (Hsa)
- sdccag8 (SHH signaling and ciliogenesis regulator sdccag8): implicated via orthology, IEA based on Sdccag8 (Mmu)
- slc41a1 (solute carrier family 41 member 1): implicated via orthology, IEA based on SLC41A1 (Hsa)
- tmem67 (transmembrane protein 67): implicated via orthology, IEA based on TMEM67 (Hsa)
- ttc21a (tetratricopeptide repeat domain 21A): implicated via orthology, IEA based on ift-139 (Cel)
- wwtr1 (WW domain containing transcription regulator 1): implicated via orthology, IEA based on Wwtr1 (Mmu)

Further genes annotated to more specific terms (13):
anks6 cep164 cep83 dcdc2b glis2a glis2b invs mapkbp1 nek8 ttc21b wdr19 xpnpep3 znf423

Disease: nephronophthisis
A kidney disease that is characterized by a chronic tubulointerstitial nephritis that progress to terminal renal failure during the second decade (juvenile form) or before the age of 5 years (infantile form) resulting from dysfunction of ciliary proteins (ciliopathy).
Identifier: DOID:12712
Synonyms: medullary cystic disease; medullary cystic kidney
Parent terms: is a autosomal recessive disease; is a cystic kidney disease
Child terms with annotated genes: nephronophthisis 1 (1); nephronophthisis 2 (1); nephronophthisis 3 (1); nephronophthisis 4 (1); nephronophthisis 7 (2); nephronophthisis-like nephropathy 1 (1); nephronophthisis 11 (1); nephronophthisis 12 (1); nephronophthisis 9 (1); nephronophthisis 13 (1); nephronophthisis 14 (1); nephronophthisis 15 (1); nephronophthisis 16 (1); nephronophthisis 18 (1); nephronophthisis 19 (1); nephronophthisis 20 (1)
